Set: Inferior colliculus
Species: Mus musculus
Database: Enrichr library Allen Brain Atlas
Set type: genes expressed above or below the brain average in a brain structure
Resource: http://www.brain-map.org/

Up-regulated or higher (377):
Abraxas1, Acap1, Acsbg1, Actbl2, Adam12, Adam17, Adam29, Adamts9, Adcy7, Adgre5, Adgrg6, Adh4, Ahnak, AIM1, Akap7, Ambn, Angpt4, Ankk1, Ankrd44, Anxa1, Ap1s2, Apln, Apoh, Aqp2, Arhgap5,
Asgr2, Atm, Atoh8, Atp7b, Atpsckmt, B3gnt5, Bdkrb1, Bfsp1, Birc3, Btn2a2, C12ORF71, C14ORF93, C16ORF78, C19ORF38, C19ORF40, C2ORF61, C3ar1, C7ORF62, Card11, Casp2, Casp4, Casp8, Casq2, Catsperb, Cavin1,
Cbln2, Cbln3, Ccin, Ccl1, Cd3d, Cd84, Cdc25c, Cdh19, Cebpe, Cecr2, Celsr1, Cib1, Cip2a, Cnot6, Cntn6, Col18a1, Col1a1, Col24a1, Commd8, Crip1, Crls1, Cryba1, Crybb2, Crygc, Cst6,
Cst8, Gip, CXORF23, Cxxc4, Cyp39a1, CYP4F12, Cyth3, Dclre1c, Ddb2, Ddo, Dennd4b, Depdc1b, Diaph3, Dnmt3l, Dok2, Dpy19l2, Dsg4, Dydc1, Edn2, Ednra, Elmod2, En1, Enam, Ephb1, Ermap,
Exd1, Fabp4, Fabp6, Fam180a, Fam3b, Fancb, Fancc, Fat4, Fcgrt, Fgf23, Foxred2, Frem2, Fsd1l, Fxyd4, Fzd1, Fzd6, Galm, Galnt4, Gbp2, Gdf10, Gfra3, Gins2, Gipc2, Gli3, Gnat2,
Gnb1l, Gng13, Gpam, Gpatch2, Gpr15, Gpr33, Gpr63, Grm6, Gys2, Has2, Haus7, Heatr5a, Hepacam, Hgd, HIST2H2BF, Hjurp, Hmgcll1, Hpx, Hyal4, Icmt, Ifna4, Il1rl1, Ildr1, Impdh1, Iqcf5,
Irx1, Irx2, Itgad, Itgb3bp, Kat2b, Kcnh5, Kcnk5, Kcnq4, Kel, KIAA1751, Kirrel1, Kitl, Krt16, Krtap15-1, L3mbtl4, Las1l, Nrl, Lcn6, Lhx1, Lims2, Lipc, Litaf, Lman1l, Lmf1, Lrfn3,
Lrig3, Lrit1, Lrrc19, Lrrc3c, Lrrk1, Lyl1, Mab21l1, Mad2l2, Mcub, Med1, Mei1, Mei4, Meox1, Minpp1, Mmp27, Mrc1, Mrgprx3-ps, MRGPRX4, Msr1, Msrb3, Mtbp, Mynn, Myocd, Naa50, Napsa,
Ncf2, Ndst4, Nectin4, Nek3, Nek8, Neto2, Neurod1, Nfkb2, Nherf4, Nid1, Ninj2, Ninl, Nkain3, Tec, Nrk, Nsun3, Nt5c2, Nup35, Odf1, Opn1sw, Or10s1, Or1b1, OR1L6, OR3A3, Or51d1,
Or51i2, Or52d1, Or56a3, Or6a2, Or6n1, Or8i2, Or9q1, Otoa, Otx2, P2ry14, Pabpc4l, Pals2, Papln, Paqr6, Pbk, Pcdh7, Pcdhb5, Pcsk6, Pdcl2, Pex7, Pfas, Pfkfb1, Pgc, Pgpep1l, Phldb2,
Pigc, Pign, Pigv, Pik3c2g, Pim3, Pla2g2e, Pla2g4b, Plac8l1, Plk5, Plxdc1, Plxna1, Pola1, Pole, Popdc2, Popdc3, Pou4f2, Ppil4, Ppp1r35, Prdm16, Prdm6, Prkag3, Prkd1, Prpf4, Prr16, Prss27,
Ptprm, Pygm, Rag2, Rasef, Rasgrp2, Rassf10, Rdm1, Rgr, Rhbg, Ripor3, Rnase12, Rnf111, Rnf144a, Rpe65, Rpp25, Rtkn2, S100a6, Samd11, Scarf1, Scarf2, Sema3b, Sema3f, Sema6a, Sema7a, Septin1,
Spic, Serpind1, Sh2d1a, Sh2d4a, Sirt1, Slc10a2, Slc11a1, Slc26a1, Slc2a2, Slc2a9, Slc47a1, Slc6a18, Slc6a20b, SLCO1B3, Slco2a1, SLFN12L, Smc2, Smpdl3b, Sox14, Sox17, Sp1, Spata22, Spata25, Spats1, Spopl,
Spsb2, Stk17b, Stk24, Taar6, Tacr2, Tbc1d25, Tbpl2, Tceal7, Tcf7l2, Tes, Tfap2d, Tigd2, Tle2, Tmem39a, Tmem45b, Tmprss11e, Tnfrsf11a, Tnfsf15, Tpbg, Trim42, Trim50, TRIM6-TRIM34, Ttn, Txndc8, Tyrp1,
Ube2e1, Ube2t, Ubqln2, Ucp1, Ugt3a1, Upk2, Upk3a, Vax1, Vezf1, Vsig10, Vsig10l, Wbp2nl, Wdfy1, Wfdc9, Wnt3, Wrn, Xpnpep2, Yars2, Yeats4, Zfhx3, Zfhx4, Zfp426, Zfp503, Zfp641, ZNF226,
Znrf4, Zscan5b

Down-regulated or lower (362):
Ikzf3, Polr3c, Ppp2ca, Azin1, Slc25a22, Trpc5, Krt23, Nhp2, L2hgdh, UGT1A3, Eif3m, Armc8, C19ORF47, Pfdn2, Tbck, Rnf130, Pcgf1, Eif2b2, Abhd16a, Ralgps2, Arf3, Lmo7, Hsd17b13, Cox7a2, Coro2a,
Fgd2, Rcan1, Carm1, C19ORF60, Txndc11, C12ORF10, Aldh18a1, Ap3s1, Tpm3, Tmem186, Morn4, Tmem79, Gng11, C21ORF59, Xpo7, Proz, Arpc1a, Tars1, Mttp, Atp11b, Col19a1, Zxdc, Dnaja4, Bag2, Zdhhc20,
Mpdz, Ybx1, Ppcdc, Exoc7, Hsd17b10, Hand1, Nol3, Fads1, Mab21l2, Noc2l, Phf23, Eif6, Osgin1, Heatr1, Cbx5, Cd99l2, Tmem183a, Tmem175, Erp29, MZT2A, Thoc3, Snca, Sema5a, Oma1, Cops8,
Ptdss2, Kdg4, Aspdh, Rab27a, Rpn1, Gpr85, Trhde, Comt, Txndc5, B4galt3, Wdr47, Poc1a, ISY1-RAB43, Dnajb4, Srbd1, Rab3b, Plekha1, Gpr68, Mms19, Ilf2, Use1, Gimap8, Thop1, Pan3, Polr2b,
Glo1, Ipo13, Ddx39a, Cacna2d3, Galnt11, Atg16l2, Prr12, Eif2b4, Ube2a, Actg1, Rab24, Crh, Larp1, Cab39l, Entrep1, Msx2, Paics, Rps19, Marcksl1, Mical2, Gask1a, Fdft1, Nab1, Mfsd6, Fah,
Ankmy2, Lime1, Fdps, Setd5, Anln, Mtmr6, Pex5, Fgf3, Fjx1, Capza1, Rabepk, Plscr3, Cnot6l, Yap1, Cd1d1, Mia2, Prelid3b, Syt17, Trappc5, Sptlc1, Haus8, Mrps31, Txndc9, Ormdl3, Slit2,
Dhcr7, Usp48, Lman2l, Wdr74, Top3b, Lcmt1, HIST1H2BI, Kmt5c, Avpi1, Zdhhc5, Arhgdig, Pik3r4, Cnot1, Evi2b, Cog2, Nudt1, Vps4a, Retreg1, Plbd1, Ascc2, Usp21, Spryd4, Eefsec, Crim1, Rpl18a,
Kctd4, Kcnj6, Trmt5, Nsun2, Fam199x, Coro1c, Metap1d, Col2a1, Nrp2, Vps11, Hbs1l, Ecsit, Rtn4rl1, Gtf3c2, Pnma2, Tarm1, Lgals12, Rin2, Rcsd1, Plod2, Smc5, Dhx30, Rps13, Tipin, C5ORF30,
Atp6v1a, Rnf121, Sec63, Tomm6, Cpsf3, Myo5b, Gls, Angel2, Zfp410, Clip4, Cyp51, Zfp661, Fabp5, Tmlhe, Nit2, Tfcp2, Fis1, Hook3, Edf1, Eif2s1, Tkt, Fam53a, Isg15, C1ORF85, Sltm,
Bcat2, Cmpk1, Tmbim6, C6ORF203, Mkln1, Tmem9b, Terf1, Acads, Tmed4, Ube2v1, Vps37c, Trpt1, Egln2, Lgals8, Cdo1, Trappc2l, C19ORF43, Vps28, Rab27b, Cacng4, Pcgf6, Smpd4, Hip1, Ift52, Bbs7,
Dtnbp1, Sgip1, Nmb, Zhx1, Utrn, Tnpo3, Cimap1d, Myh4, Alkbh8, Mrps5, Bbox1, C15ORF57, Pafah1b2, Lrsam1, Egr4, Fhad1, B3galnt1, Mmp17, Hook2, Nucb2, Sh3kbp1, Dcdc2a, Tmeff1, Apom, Coq8b,
Cant1, Cntfr, Exosc2, Tsen34, Sav1, Fabp3, C9ORF16, Mrps12, Cfap68, Ndufa7, Eef1b2, Entpd5, Cadps2, Adgrl2, Pcyox1, Jund, Aimp2, Pnpla2, Msl1, Cs, Enox1, Tle1, Psmd3, Snx10, Alg2,
Ppfia2, Kash5, Lrrc57, Kti12, Gabrb1, Mtif2, Clptm1l, Ttl, Patz1, Sec24d, Cntn1, Sf3a1, Scarb2, Bcl2l2, Kcnv2, Dync1li1, Spcs2, Ccnh, Cdc34, Rnps1, Fkbp3, Mrpl20, Anapc4, Emilin2, Ilkap,
Syt4, Rps21, Bckdk, Arhgdia, Lmbrd1, Homer2, Nfatc1, Gtf2i, Mthfr, Ssr3, Lig1, C3ORF38, Arpc2, Actn4, Ndufb9, Rad54l, Cdkn2c, Trafd1, Gnpat, Mpnd, Riox2, Snrpd2, Snrnp27, Cbr1, Gtf2h2,
Mrpl27, Emd, Rexo2, Spats2, Nme3, Rps15, Prkag2, Epm2aip1, Slc26a8, Gps1, Kin, Gtf3c5
